Gene set: Macrophage Lung CL:0000235
Species: Mus musculus
Database: Enrichr library Tabula Muris
Set type: marker genes of a cell type
Resource: https://tabula-muris.ds.czbiohub.org/

Genes (70):
Amz1 Clec12a Sla Cd80 Gatm Irf5 Atp8b4 Itgae Timd4 Ciita Pld4 Havcr2 Xcr1 Ppfia4 Cyth4 Bco2 Dock10 Arhgap30 Map4k1 Basp1 Cd200r1 Il18 Itgax Mpeg1 Slamf8
Flt3 Aif1 Ccr2 Myo1f Kmo Csf2ra Tspan33 Phf11 Gpr33 Sema4a Cd83 Nckap1l Batf3 Gna15 Tnip3 Wdfy4 Evi2a Ccl22 Tnni2 Trpv2 Kctd14 Il1rl1 Cd86 Hepacam2 Csf2rb
Alox5ap Card11 Fndc7 Rassf4 Ccl17 Pkib Slamf9 Klrd1 Gpr171 Tbc1d9 Cldn1 Slamf7 Dcstamp Pak1 Ryr1 Cd68 Fcgr2b Camk1d Plek Ccdc88b
